# ZFP14 (ZFP14 zinc finger protein)

Organism: Homo sapiens
Source: ChEA3 tissue library, other lower GI
Content: genes co-expressed with the factor in samples of this tissue

Co-expressed genes (300):
ZNF100, ODF2L, TRIM13, PHIP, ZNF714, SCAF11, ZNF43, GTPBP10, PIBF1, AGO3, CEP78, U2SURP, ATAD5, MRE11, CTDSPL2, SP4, GPR137C, THOC2, FBXO22, SREK1, ZNF136, ZNF493, OTUD6B, NKTR, SCAI,
MTF2, ARID4B, CEP57L1, ZNF93, PHF6, CEP290, CNOT7, ZNF660, MIS18BP1, PTBP2, ZNF268, NSD3, G2E3, ZNF737, ZFP30, RP11-313J2.1, NEK4, EIF4E, DGKH, REST, N4BP2L2, MPHOSPH9, TOGARAM1, ICE2, CCDC66,
DNTTIP2, ZNF37BP, CARF, HOOK3, ARID4A, CTD-2245F17.3, TYW5, ZNF639, XRCC2, ZNF292, ATRX, MRPL42, CEP135, ZKSCAN1, RP11-255H23.2, KRR1, ZNF85, ZMYM1, CLHC1, ZNF680, CEP85L, BCLAF1, DBT, ACVR2B, RFX3,
KRABD5, BDP1, ZNF675, DNM1L, VWDE, NAA15, ZGRF1, PTPN4, RFTN2, E2F5, ZNF254, FZD3, SENP6, PNISR, RP11-47I22.4, RDX, ZNF615, S100PBP, GPALPP1, PCM1, SUZ12, ZNF709, USP33, REPS2, ZNF141,
PPIP5K2, SMC6, SPATA6, THOC1, ZNF397, DZIP3, ZBTB37, MAN1A2, PUS7L, EFCAB7, RUFY2, ZNF606, ZNF441, TMTC3, CCP110, ZFYVE16, ZNF197, ZNF14, SUV39H2, ZNF678, ORC2, BMPR1B, ZNF626, ZNF780B, ZNF440,
SPEF2, ZNF559, RIF1, KIAA0586, TRIM33, ZNF708, SENP7, LRRC58, LINS1, ALG10B, ZNF431, ZNF253, PCNX4, CHML, DNAH6, PRPF40A, SNRNP48, DPY19L1P1, CEP83, ZNF529, SMC5, ZNF252P, GEN1, FAM111B, ANGEL2,
HECTD2, AC026348.1, MPPED2, CBR4, CRLF3, NAA16, ZNF470, ATXN3, ZNF33B, RBBP4, AFG1L, PAPOLG, SPICE1, TAS2R19, KIF20B, USP37, BBX, ZNF429, PSIP1, ZNF347, ZNF667, RBM39, TMEM170B, METTL8, TAS2R14,
ZNF264, TRIM59, RAB2B, GPR180, MTX3, FRA10AC1, UGGT2, ASB4, KTN1, MTBP, MYEF2, MDM4, PPP1R9A, ANKRD26, EEF1AKMT2, ZBED8, AC073052.1, ZNF721, BRWD1, MMS22L, NRG4, FNBP1L, ELMOD2, TUT4, CWC22,
ZNF257, MLH3, CEP43, ZDHHC21, ZNF107, OMA1, CENPI, ZWILCH, ZNF326, NDUFAF6, CACNB4, FSD1L, FIGNL1, NGLY1, RBM26, PRKAA2, TRIP11, ZNF790, CPAP, CASD1, SHPRH, APPL1, GCFC2, USP1, ZMYM2,
ZNF616, ZNF732, TAS2R20, ZNF285, CDC5L, PIAS2, DHX36, SRSF12, FANCM, SNAPC3, NPAT, AEBP2, RBM41, SLC25A40, TXNDC16, KLHL28, ZNF451, ESCO1, RO60, SMARCAD1, DCP2, AC007000.10, ZNF572, ANKRD12, CHORDC1,
ZNF638, ZNF280D, DUS4L, ZNF84, EVI5, XPO1, KIF21A, ZNF354C, ICA1L, TIA1, TAS2R31, ZNF121, DHX40, KCNV1, CFAP44, ZNF184, ZNF736, ZNF117, CEP295, ZNF644, RP11-274B21.1, PDIK1L, ZBTB41, CFAP69, PPP4R2,
PHC3, PHF14, RUFY3, PREPL, ZNF148, PMS1, VIRMA, ZFC3H1, CPSF2, C1GALT1P1, DNA2, SCLT1, ZNF510, UFL1, MCM8, MATR3, TAS2R64P, OXR1, PTAR1, ZNF92, CCNT2, DNAJB14, TEX35, UACA, INTS2
